# protein-glutamic acid ligase activity

Organism: Sus scrofa
Source: Gene Ontology annotations
Aspect: molecular function
Evidence codes: IEA electronic annotation

Catalysis of the posttranslational transfer of one or more glutamate residues to a specific residue on a target protein.

Genes annotated directly (2):
- TTLL4 (tubulin tyrosine ligase like 4): enables, IEA
- TTLL6 (tubulin tyrosine ligase like 6): enables, IEA

Further genes annotated to more specific terms (7):
- TTLL13 (tubulin tyrosine ligase like 13)
- TPGS1 (tubulin polyglutamylase complex subunit 1)
- TTLL1 (TTL family tubulin polyglutamylase complex subunit L1)
- TTLL11 (tubulin tyrosine ligase like 11)
- TTLL7 (tubulin tyrosine ligase like 7)
- TTLL9 (tubulin tyrosine ligase like 9)
- TTLL5 (tubulin tyrosine ligase like 5)

Identifier: GO:0070739
Synonyms: protein glutamylase activity; protein-glutamate ligase activity
Parent terms: is a acid-amino acid ligase activity; is a catalytic activity, acting on a protein
Child terms with annotated genes: tubulin-glutamic acid ligase activity (9)
